octaval nerve sensory nucleus
Danio rerio, Alliance of Genome Resources curated wild-type expression

Identifier: ZFA:0000401
Synonyms: cranial nerve VIII sensory nucleus; octaval nerve sensory nuclei
Parent terms: is a hindbrain nucleus; part of medulla oblongata
Child terms with annotated genes: rostral octaval nucleus (7); caudal octaval nucleus (3); magnocellular octaval nucleus (7); descending octaval nucleus (5); tangential nucleus (1)
Aspect: zebrafish anatomy

Genes expressed here (6):
- dre-mir-221 (microRNA 221): (Adult, RNA in situ) PMID:17711588
- kcnn1b (potassium calcium-activated channel subfamily N member 1b): (Adult, immunohistochemistry) PMID:24060674
- mical3b (microtubule associated monooxygenase, calponin and LIM domain containing 3b): (Pharyngula:Prim-5, RNA in situ) PMID:21035094
- mir219.1: (Larval:Day 5, RNA in situ) PMID:17711588
- mir34a (microRNA 34a): (Larval:Day 5, RNA in situ) PMID:17711588
- nes (nestin): (Hatching:Long-pec, RNA in situ) PMID:17651502; (Larval:Day 4, RNA in situ) PMID:17651502; 1 more

Further genes annotated to more specific terms (14):
adra2a, cadm2a, cadm2b, cadm3, cadm4, gap43, kiss1ra, l1camb, mir133b, pcdh19, ppp1r1b, septin8b, slc2a3a, stau1
